# GOBP_RESPONSE_TO_GRANULOCYTE_MACROPHAGE_COLONY_STIMULATING_FACTOR

Organism: Homo sapiens
Source: MSigDB 2026.2.Hs, GO biological process

response to granulocyte macrophage colony-stimulating factor

Members (10):
- CD4 (CD4 molecule)
- CSF2 (colony stimulating factor 2)
- ETV3 (ETS variant transcription factor 3)
- FCAR (Fc alpha receptor)
- NPR2 (natriuretic peptide receptor 2)
- PDE1B (phosphodiesterase 1B)
- PDE2A (phosphodiesterase 2A)
- PRLR (prolactin receptor)
- ZFP36 (ZFP36 zinc finger CCCH-type)
- ZFP36L2 (ZFP36 like 2 zinc finger CCCH-type)

Exact source: GO:0097012
